# regulation of transcription by RNA polymerase III

Organism: Xenopus tropicalis
Source: Gene Ontology annotations
Aspect: biological process
Evidence codes: ISS sequence or structural similarity

Any process that modulates the frequency, rate or extent of transcription mediated by RNA ploymerase III.

Genes annotated directly (1):
- brf2 (BRF2 general transcription factor IIIB subunit): acts upstream of or within, ISS

Further genes annotated to more specific terms (2):
ice2, maf1

Identifier: GO:0006359
Synonyms: regulation of transcription from Pol III promoter; regulation of transcription from RNA polymerase III promoter
Parent terms: is a regulation of DNA-templated transcription
Regulates: regulates transcription by RNA polymerase III
Child terms with annotated genes: negative regulation of transcription by RNA polymerase III (1); positive regulation of transcription by RNA polymerase III (1)
